increased number of DNA breakpoint junctions during stationary phase
Schizosaccharomyces pombe, PomBase single-locus phenotype annotations

A cell phenotype in which the number of sites of DNA breakpoint junctions is greater than normal during stationary phase.

Identifier: FYPO:0007937
Parent terms: is a increased number of DNA breakpoint junctions

Genes whose perturbation gives this phenotype (1):
- sir2 (histone deacetylase, Sirtuin family, NAD-dependent Sir2): sir2delta (deletion, Other) PMID:34464389
